Transcription factor: ZNF410 (zinc finger protein 410)
Species: Homo sapiens
Database: ChEA3 tissue library, urinary
Content: genes co-expressed with the factor in samples of this tissue

Co-expressed genes (300):
AC010547.9, ENO4, WEE2, INCA1, GS1-259H13.13, MRPL46, RP11-23J9.7, RP4-777O23.3, RAB40A, SMIM26, DNAAF19, ZNF23, NOS2, E2F4, YPEL4, PARG, ADAM21, AK1, MIPEPP3, RPSAP41, SRA1, PFN1P3, H3P4, SMURF2P1, RP11-402G3.3,
RPL23AP53, ULK4P2, MRPS31P4, AC243587.1, HMGN2P5, PTCHD3P1, CTD-2313N18.7, PKD1L3, AP002884.2, PPP1R2P1, VIPR2, RP11-96L14.7, STRIP1, RP11-508N22.9, RP11-382B18.5, BMS1P7, FAM187B2P, PFN1P6, LGALS9DP, RP11-403P17.5, DEFB109D, ANG, SIGLEC22P, RFPL1, TSTD3P,
ANTXRLP1, RP11-27I1.4, RP11-402G3.5, LA16C-306E5.2, IDSP1, RP4-614O4.11, TRGV2, MRPL35P3, RP11-77K12.5, SPTLC1P1, ENPP7P1, FAM238A, OR52H2P, CH17-13I23.3, CCDC192, PARP4P3, RP11-505K9.4, TEX21P, SYNJ2BP-COX16, AC055876.1, ZNF705EP, PHF24, BMS1P21, CTD-2285G11.1, FAM86HP,
RP11-193F5.4, RP11-474N8.9, HCG22, CTC-295J13.3, RP11-369J21.13, GLUD1P3, AGAP10P, FAM86FP, BBOF1, WASHC2FP, TRGV1, RP11-236F9.2, AC016582.2, ZNF705A, RP5-937E21.8, REP15, AC005779.2, RP11-343C2.9, XX-FW81066F1.2, PGBD4P3, RP11-795F19.5, SUGT1P1, AC023908.1, ULK4P1, RP11-403I13.9,
RP11-506K19.1, DEFB109B, SPINK13, RP11-697N18.3, PFN1P4, MBL1P, RP11-407P15.1, HDX, YTHDF3, RP11-301M17.1, HCG27, RP11-212D3.2, TDH, AC130709.1, TEX12, RP11-266K4.1, RP11-885B4.2, GPR79P, SRP54-AS1, OR5BK1P, RP11-303G3.6, RP11-403F21.4, RIOX1, AC018804.6, AC131097.4,
ZBTB32, RP11-123K3.4, BMS1P4, HSFY2, RP11-1223D19.2, GOLGA8M, RP11-55J15.2, RP11-404P21.9, TBC1D26, CCL27, RP11-98L12.2, TPTE2P3, ZNF57, CTXN2, RP11-586K12.13, RSU1P3, ZCCHC18, MICE, NKX6-2, TMEM191A, AC213203.1, RP11-81A22.5, AC090958.5, RP13-33H18.1, BTNL10P,
RP11-727A23.8, RP11-434D12.1, OR5AH1P, RP11-145E5.5, PFN1P8, RP11-472I20.5, KRTAP5-2, RP11-903H12.5, BLID, AC093724.2, SLC30A5, TAS2R12P, RP11-58C22.1, RP11-756A22.7, RP11-529I21.2, RP11-12A20.11, TRGV3, OR52V1P, TRBV27, RP11-727A23.1, ADAM20P1, RP11-157L3.6, GLUD1P2, IFITM4P, RP11-84A14.6,
ZNF512, SPDYE18, INHCAP, RP1-37E16.12, CEP164P1, RP11-763B22.3, ALX3, RP11-23J9.6, RP11-73B2.6, RCL1, AC007272.3, RP1-302G2.5, RPS4XP16, ZNRF2P2, MYOT, NUP210P3, RAB40AL, PPP1R2, MISFA, OR2A1, KLRA1P, RP11-1221G12.2, RP3-465N24.5, ANOS2P, RP11-119D9.4,
DEFB109A, RP11-244K5.6, CR848007.2, FAM90A1, FAM91A1, ST7, AC092835.2, CCDC150P1, LMO7DN, RNASE3, TRGV5, RP11-231C14.6, XXBAC-BPG181B23.6, RPS10P2, PGA5, C1QTNF9B, C3orf80, RP11-458D21.5, BMS1P12, PIK3R6, HMGN2P28, FXYD6-FXYD2, RP4-710L4.2, RP11-104G3.2, RP11-848G14.2,
CYP2G1P, ARSLP1, MRPS31P5, RP11-274B21.13, RP11-113D6.10, RPL23AP51, CHSY3, MBL3P, RP11-340E6.1, FAM90A2P, RPL23AP1, CYP4F25P, VPS11, APIP, UCHL3, OVCA2, MGAT2, AC004381.8, SERHL2, MBLAC1, UBE2Q2P16, IFNWP19, NDUFV2P1, AC027682.1, RP11-453E17.3,
RP11-672F9.1, C14orf180, RP11-213G2.1, TEN1, MED8, PRSS51, RPL23AP34, C14orf93, AF011889.5, OR2C3, RP11-295P9.13, RP11-50E11.2, ZFP90, CTD-2666L21.1, EIF4ENIF1, KCNK4, OR6E1P, ATE1OSP, CTD-2207L17.1, BEND3P3, DUS2, OR7E13P, GCSHP3, OR7E12P, CCDC196,
RPS21P4, RP11-119F19.4, RPS3AP34, MNAT1, TRAJ54, TANGO6, CSAG2, GLUD1P6, PARGP1, RP11-605P22.1, RP3-511B24.5, AGAP13P, RP11-262H14.11, RNASE4, RP11-403I13.4, RP11-551L14.8, RP11-100G15.10, ANKRD62P1, TSSK1B, RP11-322E11.6, RP11-15B24.3, GPR55, BTG1P1, KIZ, RNASE2
